# Bronchiolitis

Organism: Homo sapiens
Source: Harmonizome dataset DISEASES Text-mining Gene-Disease Association Evidence Scores 2025
Set type: disease
Association: gene-disease associations from automated text-mining of biomedical literature
Measurement: association by text-mining

A lung disease that is an inflammation of the bronchioles, the smallest air passages of the lungs. It is caused by viruses and bacteria. The disease has_symptom cough, has_symptom wheezing, has_symptom shortness of breath, has_symptom fever, has_symptom nasal flaring in infants and has_symptom bluish skin due to lack of oxygen. (Human Disease Ontology, DOID_2942)

Genes (534):
IFNG, CD4, IL4, CXCL8, IL13, IL6, CD8A, IL5, IL10, CRP, CCL5, CDHR3, TNF, IFNB1, IFNA1, ACE2, IL1B, CXCL10, CCL3, TLR3, IL17A, TLR4, IL33, CCL2, RNASE3,
TSLP, TLR7, IFIH1, SFTPD, IL2, CCL11, IFNL1, TLR2, IRF3, MAVS, IL1A, CSF2, MUC5AC, ICAM1, ORMDL3, ELANE, MUC5B, IRF7, IFNL2, CCL4, TMPRSS2, IFNAR1, TGFB1, FURIN, STAT1,
IL9, RNASE2, ALB, IL18, CXCL1, SFTPC, TLR9, MPO, ITGAM, CAMP, MX1, ITGAX, MYD88, CX3CR1, CSF3, CXCL9, FCGR3B, STAT2, ETFA, FCGR3A, IL4R, TLR8, SFTPA2, ISG15, SCGB1A1,
IFNLR1, PTPRC, CD19, SERPINA1, NFKB1, FOXP3, DHX58, PIM2, CXCR3, MMP9, TLR6, TLR1, SFTPB, OAS1, CLCA1, TLR10, PPP1CA, CFTR, CD86, ACE, ERVW-1, ITGAE, IFIT1, PRF1, PRTN3,
SFTPA1, IFNA2, MUC1, IL22, PXDN, PXDNL, LTF, GABBR1, ABCA3, CCR5, IRF9, GPT, IL7, CCL17, CXCL11, ACTB, GAPDH, NUCLEOLIN, TNFSF13B, CCR7, OR13C5, SH2D3A, CD80, IFNL3, EIF2AK2,
CD69, FOXJ1, CXCL5, ADAM33, ERV3-1, ERVFRD-1, IL33R, CXCR2, CASP1, BDKRB1, IL15, CD1D, HMGB1, IFNAR2, CD1C, MMP12, RSAD2, CD40, GZMB, RNASEL, CCL7, TLR5, CCL24, CXCL2, CCL20,
IFNA5, CD209, ELN, EPX, GSDMB, CD40LG, SELL, AREG, IFNA17, JUN, IRF1, CCR3, POSTN, MBL2, MYOM2, GATA3, CD68, FCGR1A, GFM2, AVP, SOCS1, AGER, GC, NOD2, ADRB2,
TBX21, LRBA, IFITM3, CD1A, CCL22, ATP4A, IL17F, ATP12A, TBK1, SH2D3C, SAA2, STAT3, CD1E, SAA1, NCAM1, CD1B, WASHC2C, DNASE1, IFNA4, IL3, NLRP3, CCR1, DPP4, OAS2, IL1R1,
NPPB, LY96, CCR2, CXCL13, IL10RB, JAK1, CD27, ITGB2, BDKRB2, COPA, IL7R, CTLA4, CD207, NFKBIA, TIMP1, IL5RA, CD28, NOS2, IKBKE, MLKL, CLEC4M, TRAF3, VSTM1, CX3CL1, PTAFR,
PADI4, CAV1, FN1, IFNA13, TAC1, RAG1, TRAF6, DEFB4A, NLRC4, IFNA6, NKX2-1, HLA-A, TYK2, TNFSF4, FCGR2A, POU2AF1, REN, PIM3, IFNA14, PTGS2, CCL18, CCDC40, HMOX1, IFNA7, CD274,
FCGR2B, CKM, LAIR1, NR3C1, IFNA21, IFNA8, MMP8, IFNA16, PIK3CD, CKMT1B, CTSL, EGF, CKB, CKMT2, IFNA10, PTGDR2, MTOR, OAS3, F3, FLG, ICOS, FAM13A, AOC3, ITGAL, PI3,
FASLG, ANPEP, FLG2, STAT6, CASP3, CD163, THBS1, IL2RA, AKT1, CXCR1, IFIT2, TRIM21, CYSLTR1, RIPK1, TNFRSF1A, IL11, PLCG2, IFI27, THBD, SOCS3, PRSS57, PIK3CG, VCAM1, PIK3CB, CTSG,
FGF7, IFNGR1, PIK3CA, PECAM1, NELFCD, NFE2L2, CISH, GPX2, LTA, TIRAP, HLA-DRB1, TOLLIP, CD44, OCA2, LCN2, GPX5, GPX8, GPT2, FCER1A, CCL19, CYP27B1, GPX6, CXCR5, CD38, CD46,
GPX3, GPX7, ZNF17, IFI44, CXCL12, IL1RN, NCR1, ITGA4, MX2, CRLF2, CYBB, SSNA1, NGF, CD276, CCRL2, RIPK3, CXCR4, IFIT3, CD5, ITIH4, CCR6, IFI44L, IRAK1, CD83, DEFB1,
TP53, MMP7, LAMP1, DNAH11, IFNE, SEMA4A, RELA, IL19, EIF3M, PIK3C2A, CTRL, IL6R, F2, INS, EGFR, CD34, CCL8, AGT, IL13RA1, ASZ1, SELE, TMPRSS11D, ZNF502, SLPI, TNFRSF13B,
CTSS, TRIM25, RASSF6, GNLY, CLC, BST2, ARG1, OASL, IRAK4, IDO1, MMP2, AIRE, PDE4A, HSH2D, HPRT1, CR2, DEFB4B, NR1D1, FGF10, BSG, C3, CD79A, HLA-B, IL17RA, SELP,
DNAI1, IFNK, TNFAIP3, KLK11, KLRB1, RTEL1, LTB4R, PLA2G2D, NPM1, FFAR2, ICAM3, MUC4, PPARG, GNB5, PARN, SPN, CDH1, IL16, CSF1, NRP1, PIGR, CLEC7A, CHI3L1, VEGFD, MMP1,
OR8U1, FLCN, IMPDH2, SMAD3, STING1, MAPK3, LEP, IL21R, RAG2, CCNO, THY1, CEACAM8, BCL2, RHOA, ADAM17, CHIT1, MRC1, TNFRSF13C, SERPINB10, BPI, KNG1, H3-4, TNFSF10, EDN1, TICAM1,
TBL1X, H3C13, H3-5, CCL1, CCL21, KLRK1, CCL23, PDCD1, FGF4, TJP1, ISG20, IKBKG, ALOX5, CCN2, MME, CEACAM1, H3C12, NFKB2, ZPBP2, B2M, DENND1B, H3-3B, HDAC2, TERT, MUCL3,
CCDC39, DEFB103A, SELPLG, SPP1, AGTR1, TREM1, SERPINE1, SLAMF1, SIGLEC1, CD52, FGF9, FCGRT, IL17RB, FGF6, FUT2, CCL26, FGF20, XCL1, FGF2, ICAM5, CCL27, FGF17, IL2RB, ANXA5, FGF18,
FGF22, ADA, FGF16, GYPC, HLA-DQA1, AGTR2, FGF8, FGF3, CLEC4C, IL25, DUSP1, IL18R1, CGAS, FGF5, LAG3, DNAH8, CD55, IKBKB, DNAH5, CXCL16, HSPD1, CD3E, AHR, NOD1, IRF5,
AIM2, POMC, GUSB, GCNT7, CYP3A4, PPP1CB, TIMP2, CHUK, PER2
